Organism: Homo sapiens
Source: Harmonizome
Sets of proteins targeted by drugs by data aggregation

PYRROLNITRIN: AR
GIGANTOL: AKT1
C3A: C3AR1
ZOTIZALKIB: EML4, ALK
DILAZEP: SLC29A1, THPO, ATAD5, NFE2L2, CYP3A4
E339-3D6: APLNR
ABX-1431: ABHD6, PLA2G7, MGLL
ARFORMOTEROL TARTRATE: ADRB2
SOTALOL HYDROCHLORIDE: ADRB1, ADRB2, KCNH2
TETRADIFON: NFE2L2, AR
CEPHARANTHINE: ATXN2, IDH1, KDM4A, EHMT2
  An isoquinoline that has formula C37H38N2O6. (Chemical Entities of Biological Interest Ontology, CHEBI_3546)
ADUCANUMAB: APP, APOE
CASOXIN C: C3AR1
CINSEBRUTINIB: BTK
ALISERTIB SODIUM: AURKA
PENTOSTATIN: ADA, PRKAA1
LIRANAFTATE: KCNH2, AR
IODOFORM: ALDH1A1, VDR, NFE2L2, EHMT2
ARD-266: AR
TELITHROMYCIN: MRPL36, RPSA, CYP3A4, AR
DICYCLOHEXYLCARBODIIMIDE: CXCL8, RORC, NFE2L2, AR
APG-1387: XIAP
DY268: NR1H4
ZANUBRUTINIB: MYD88, BTK, TP53
EP-0042: AURKA, AURKB, FLT3
RANOLAZINE: SCN5A, PLG, SCN4A, SCN9A, ABCB1, CYP2D6
BMS-303141: ACLY
AIDA: GRM1, EHMT2
  axin interactor, dorsalization associated.  (NCBI Entrez Gene Database, 64853)
CALCIFEDIOL: VDR
MOEXIPRIL: ACE

Collection: DGIdb Drug Targets 2026
